transcription elongation factor complex
Candida tropicalis MYA-3404, Gene Ontology annotations

Any protein complex that interacts with RNA polymerase II to increase (positive transcription elongation factor) or reduce (negative transcription elongation factor) the rate of transcription elongation.

Identifier: GO:0008023
Parent terms: is a nuclear protein-containing complex; part of nucleoplasm
Aspect: cellular component
Evidence codes: IEA electronic annotation

Genes annotated directly (1):
- CDC68 (chromatin-remodeling protein): part of, IEA
